clathrin vesicle coat
Schizosaccharomyces pombe, Gene Ontology annotations

A clathrin coat found on a vesicle.

Identifier: GO:0030125
Parent terms: is a clathrin coat; is a vesicle coat; part of clathrin-coated vesicle membrane
Child terms with annotated genes: clathrin coat of endocytic vesicle (4); clathrin coat of trans-Golgi network vesicle (10)
Aspect: cellular component
Evidence codes: IBA biological aspect of ancestor

Genes annotated directly (3):
- clc1 (clathrin light chain Clc1): part of, IBA
- ent1 (epsin): part of, IBA
- ent3 (ENTH/VHS domain-containing protein Ent3): part of, IBA

Further genes annotated to more specific terms (9):
- apl1 (AP-2 adaptor complex subunit Apl1)
- apl2 (AP-1 adaptor complex beta subunit Apl2)
- apl3 (AP-2 adaptor complex subunit Alp3)
- apl4 (AP-1 complex subunit gamma)
- apm1 (AP-1 complex subunit mu)
- apm4 (AP-2 adaptor complex subunit Apm4)
- aps2 (AP-2 adaptor complex subunit Aps2)
- chc1 (clathrin heavy chain Chc1)
- vas2 (AP-1 complex subunit sigma)
